regulation of RNA splicing
Saccharomyces cerevisiae S288C, Gene Ontology annotations

Any process that modulates the frequency, rate or extent of RNA splicing, the process of removing sections of the primary RNA transcript to remove sequences not present in the mature form of the RNA and joining the remaining sections to form the mature form of the RNA.

Identifier: GO:0043484
Parent terms: is a regulation of gene expression; is a regulation of primary metabolic process
Regulates: regulates RNA splicing
Child terms with annotated genes: negative regulation of RNA splicing (2); positive regulation of RNA splicing (5); regulation of mRNA splicing, via spliceosome (5)
Aspect: biological process
Evidence codes: IBA biological aspect of ancestor

Genes annotated directly (1):
- KNS1 (serine/threonine protein kinase KNS1): involved in, IBA

Further genes annotated to more specific terms (8):
- HUB1 (ubiquitin-like protein HUB1)
- JIP4 (Jip4p)
- RPL30 (60S ribosomal protein eL30 RPL30)
- CWC2 (active spliceosome conformation promoter CWC2)
- NAM8 (Nam8p)
- FUN30 (DNA-dependent ATPase FUN30)
- MER1 (Mer1p)
- PRP22 (DEAH-box ATP-dependent RNA helicase PRP22)
